# Trps1 (transcriptional repressor GATA binding 1)

Organism: Mus musculus
Source: TFLink, small-scale evidence

Targets (5):
- Bglap (bone gamma carboxyglutamate protein): inferred by curator [TRRUST]; PMID 19759027, 29087512
- Dspp (dentin sialophosphoprotein): inferred by curator [TRRUST]; PMID 29087512, 22508542
- Runx1 (runt related transcription factor 1): inferred by curator [TRRUST]; PMID 21122804, 29087512
- Runx2 (runt related transcription factor 2): inferred by curator [TRRUST]; PMID 29087512, 16140555
- Stat3 (signal transducer and activator of transcription 3): inferred by curator [TRRUST]; PMID 17997399, 29087512
